Organism: Homo sapiens
Source: Harmonizome dataset HMDB Metabolites of Enzymes
Set type: metabolite
Association: protein-metabolite associations by manual literature curation
Measurement: association by literature curation

Genes (8):
- HSD17B4 (hydroxysteroid 17-beta dehydrogenase 4)
- HADHB (hydroxyacyl-CoA dehydrogenase trifunctional multienzyme complex subunit beta)
- HSD17B10 (hydroxysteroid 17-beta dehydrogenase 10)
- ACAA1 (acetyl-CoA acyltransferase 1)
- EHHADH (enoyl-CoA hydratase and 3-hydroxyacyl CoA dehydrogenase)
- HADHA (hydroxyacyl-CoA dehydrogenase trifunctional multienzyme complex subunit alpha)
- ACAA2 (acetyl-CoA acyltransferase 2)
- HADH (hydroxyacyl-CoA dehydrogenase)

Gene set: 3-Oxododecanoyl-CoA
Link: http://www.hmdb.ca/metabolites/HMDB03937
